Kinase: MTOR (mechanistic target of rapamycin kinase)
Species: Homo sapiens
Database: KEA3, HIPPIE library
Content: binding partners from HIPPIE

Interacting proteins (170):
BRAT1, YWHAZ, PPP2R2A, PIH1D1, THADA, MLXIP, RICTOR, IRS1, PDK1, LARP1, C7orf25, ESR1, GTF3C5, SYNCRIP, BCL2L1, TRIM25, AAVS1, LYPD3, GADD45A, FKBP1A, TPCN1, MTMR3, MAP3K3, EIF4E, PDPK1,
FBXO8, GNG2, EIF3C, GSK3B, MLXIPL, STAT3, NBN, CFP, SUZ12, MDM4, EIF3F, RHEBL1, MOV10, MAPK8, SGK1, VIPR2, SCN2B, XPO4, SINHCAF, USP9X, PRKCD, YWHAQ, CLIP1, NFKBIA, PRKCA,
RRAGD, RRAGB, DCP2, LAMP1, NAF1, LRPAP1, VPS16, PA2G4, SCN3B, ULK1, CHUK, VSIG2, LLGL2, HTT, SEPTIN2, GTF3C2, MTOR, XPO6, TRAF2, NTRK3, STAT1, PRR5, AMBRA1, EGFR, RAP2A,
HNRNPD, RPS6KB1, SUMO1, ZUP1, TRAF6, PRKAA1, LAMTOR5, RP2, BAG6, ZNRF2, TP53, SHMT2, LEFTY1, RPL26, RAP1A, DEPTOR, PREX2, MAF1, PDIA3, GNB1, RPL5, CLN6, IKBKB, PLD2, IRS2,
MAPKAP1, RPS16, TRMT61A, CA14, ILK, NT5E, UBQLN1, SIRT1, CD83, HTR6, PML, CDC37, TERF1, RAB1A, LARS1, TPCN2, AKT1S1, NXF1, FBXO9, RPL7, AKT1, GTF3C1, RPL23, SGTB, RPL23A,
MTA2, RRAGC, CD274, TTI1, TELO2, DDB1, HIF1A, TERT, GNB2, BSG, NCBP1, SQSTM1, STK38, LAMTOR1, GPHN, FBXW7, ASPM, YEATS4, RPTOR, PRKDC, DPEP1, PREX1, HSPA4, RHEB, ABL1,
MLST8, SKP2, NPY2R, EIF3B, SIRT7, TNFAIP3, RPS6, IKBKG, PRKAR1A, PRR5L, CFTR, LAMTOR2, RUVBL2, XPO1, FKBP8, BRCA1, CD244, GNB3, DIAPH1, EP300
